# cellular response to heat

Organism: Pseudomonas aeruginosa PAO1
Source: Gene Ontology annotations
Aspect: biological process
Evidence codes: IBA biological aspect of ancestor; IEA electronic annotation; IMP mutant phenotype

Any process that results in a change in state or activity of a cell (in terms of movement, secretion, enzyme production, gene expression, etc.) as a result of a heat stimulus, a temperature stimulus above the optimal temperature for that organism.

Genes annotated directly (4):
- lon (Lon protease): involved in, IEA
- PA0011 (lipid A biosynthesis lauroyl acyltransferase): involved in, IMP PMID:22146126
- PA0779 (ATP-dependent protease): involved in, IEA
- PA5195 (heat shock protein): involved in, IEA

Genes annotated directly: involved in, IBA (7):
- clpA (ATP-binding protease component ClpA)
- clpB (chaperone protein ClpB)
- PA0459 (chaperone protein ClpB)
- PA1662 (ClpA/B-type protease)
- PA2371 (ClpA/B-type protease)
- PA2725 (chaperone)
- PA3365 (chaperone)

Identifier: GO:0034605
Synonyms: cellular response to heat stress
Parent terms: is a response to heat; is a cellular response to stress
